Disease: megacystis-microcolon-intestinal hypoperistalsis syndrome
Species: Mus musculus
Database: Rat Genome Database disease ontology annotations
Description: A syndrome that is characterized by marked dilatation of the bladder and microcolon and decreased intestinal peristalsis.
Identifier: DOID:0060610
Synonyms: Berdon syndrome; idiopathic intestinal pseudoobstruction; infantile visceral myopathy; megacystis-microcolon-intestinal hypoperistalsis syndrome, MMIH; megaduodenum and/or megacystis; MMIH
Parent terms: is a intestinal pseudo-obstruction; is a syndrome; is a Familial Visceral Myopathy; is a Multiple Abnormalities
Child terms with annotated genes: Megacystis-Microcolon-Intestinal Hypoperistalsis Syndrome 1 (1); Megacystis-Microcolon-Intestinal Hypoperistalsis Syndrome 5 (1); Megacystis-Microcolon-Intestinal Hypoperistalsis Syndrome 2 (1); Megacystis-Microcolon-Intestinal Hypoperistalsis Syndrome 3 (1); Megacystis-Microcolon-Intestinal Hypoperistalsis Syndrome 4 (1)
Evidence codes: IAGP association of genotype and phenotype; ISO sequence orthology

Genes annotated directly (4):
- Actg2 (actin, gamma 2, smooth muscle, enteric): IAGP from MouseDO; ISO from OMIM; ISO from ClinVar PMID:11474115; 2 more
- Chrm3 (cholinergic receptor, muscarinic 3, cardiac): IAGP from MouseDO
- Lmod1 (leiomodin 1 (smooth muscle)): IAGP from MouseDO
- Mylk (myosin, light polypeptide kinase): ISO from ClinVar PMID:24033266

Further genes annotated to more specific terms (2):
Myl9 Myh11
